Kdsr
Mus musculus, miEAA, NPInter mature

microRNAs (12):
- mmu-miR-195b
- mmu-miR-15a-3p
- mmu-miR-6342
- mmu-miR-322-3p
- mmu-miR-503-3p
- mmu-miR-497a-5p
- mmu-miR-195a-5p
- mmu-miR-6419
- mmu-miR-16-1-3p
- mmu-miR-1907
- mmu-miR-15b-3p
- mmu-miR-6353
